ZNF99 human tf ARCHS4 coexpression
Homo sapiens, Enrichr library ARCHS4 TFs Coexp

Set type: genes whose expression correlates most with the named gene across public RNA-seq samples
Resource: http://amp.pharm.mssm.edu/archs4

Genes (299):
ABCB9 ABRAXAS1 AC005752.10 AC008132.13 AC012454.4 AC016712.1 AC073065.3 AC083899.1 AC110926.4 AC111200.2 AC156455.2 ACOXL ADAM29 ADAMTS4 ADGRD2 AFG2A AGO3 AL354828.2 ALG14 AMD1P4 ANKRD62 AP003068.18 AP006285.1 AP006285.2 AP1S3
AP4S1 APOOL ARHGEF26 ARL17B ASB18 ASPA ATP1A4 BNIP3P28 BPNT1 C1orf167 C2orf81 C2orf92 C4orf36 C5AR2 CA5A CABP4 CATIP CATSPER2 CATSPERB CCNB3P1 CEACAM22P CEP41 CEP43 CFAP92 CFAP97D1
CHST12 CIBAR1P2 CLNK CMB9-22P13.1 CNR2 CPEB1 CRPPA CRX CRYBB2P1 CTB-134H23.3 CTC-281F24.3 CTD-2521M24.4 CTD-3105H18.14 CYP4F8 DDX50P1 DHODH DISP2 DMAC2L DNAAF10 DOCK8-AS1 EFCAB11 EFCAB12 EML6 F2RL3 FAM124A
FAM153CP FAM221A FBXL18 FBXL20 FBXO48 FFAR4 FOXL2NB FOXP1 FUT2 GEMIN6 GPLD1 GPR137C GSTO2 GTF2H5 GTF2IP7 GTF2IRD2 GYG2P1 HCAR1 HERC2P5 HERC2P8 HINFP HMGB1P39 HNRNPA1P54 HYAL4 HYKK
HYPK IZUMO2 KAT7 KB-1980E6.2 KCNG4 KCTD19 KIAA1210 KIF6 KIN KIR3DX1 KPNA5 LINC02210 LRRC36 LRRC74B LYPD5 LYRM1 LYRM4 MARCKSL1P2 MARVELD2 MARVELD3 MAS1 MCF2L2 MDS2 METTL2B MGAT4C
MOGAT3 MORN3 MPLKIP MPV17L MRLN MRPS17P1 MTHFD2P1 MTND4P30 MYCBPAP MYO15A NCR1 NEK5 NEK8 NIFKP4 NKAP NMNAT1 NOTO NOVA2 NUCLEOLINP1 NUGGC OLA1P2 OLA1P3 ONECUT3 OPA3 OPRM1
OR7D2 OR7E94P ORC6 OTUD6A P2RX5-TAX1BP3 PAAF1 PACRGL PCBD2 PCDHA10 PCDHA9 PCDHB1 PCDHGA6 PDCD6IPP2 PDE11A PDE4C PDZD7 PGBD4 PKD1L2 PLA2G4C PLD5 PRR19 PRSS27 PRXL2C PTGES3L PXMP4
RAD52 RILPL1 RIPPLY3 RNFT2 RP1-296G17.3 RP1-34L19.1 RP11-10O17.1 RP11-111M22.2 RP11-113D6.10 RP11-15G8.1 RP11-229P13.2 RP11-231P20.2 RP11-24B13.2 RP11-266L9.1 RP11-270M14.1 RP11-286N22.8 RP11-2I17.1 RP11-307A17.2 RP11-346I3.2 RP11-354K4.1 RP11-358L22.2 RP11-44D5.1 RP11-44F14.1 RP11-484L7.1 RP11-570L14.1
RP11-583F2.1 RP11-586D19.1 RP11-617J18.1 RP11-628J14.1 RP5-1000K24.2 RPP14 RPS6KA5 RSKR SCRG1 SENP7 SEPTIN14 SERF1A SHOX SIGLEC8 SLC25A16 SLC25A45 SLC30A2 SLC35E3 SLC36A2 SLC9A4 SNRNP35 SPACA6 SPATA17 SPATA6L SPINK9
SPIRE2 SPRYD4 SRGAP1 SSTR2 STOML1 STPG1 STRC SUZ12P1 TCEANC2 TCF23 TLCD2 TMC7 TMEM105 TMEM116 TMEM145 TMEM192 TMEM213 TMEM266 TMEM68 TMPRSS11BNL TOGARAM2 TPTE2P2 TRIM72 TRIM73 TRIML2
TSLIG1 TSLIG3C TSPAN10 U2AF1L4 USHBP1 VENTX WNT9B XPNPEP3 YIPF4 YWHAQP5 Z97634.3 ZBTB25 ZBTB8A ZBTB8B ZC3H8 ZDHHC15 ZIK1P1 ZKSCAN3 ZNF26 ZNF268 ZNF273 ZNF283 ZNF333 ZNF382 ZNF383
ZNF396 ZNF397 ZNF506 ZNF527 ZNF556 ZNF568 ZNF662 ZNF665 ZNF674 ZNF70 ZNF713 ZNF716 ZNF726 ZNF766 ZNF774 ZNF793 ZNF8 ZNF829 ZNF835 ZNF850 ZNF891 ZNF969P ZNG1C ZYG11A
